Organism: Homo sapiens
Source: Human Phenotype Ontology gene annotations

Genes with this phenotype in their diseases (9):
- ZEB2 (zinc finger E-box binding homeobox 2): Mowat-Wilson syndrome due to monosomy 2q22 (ORPHA:261537, very rare); Mowat-Wilson syndrome due to a ZEB2 point mutation (ORPHA:261552, very rare)
- DHCR7 (7-dehydrocholesterol reductase): Smith-Lemli-Opitz syndrome (OMIM:270400)
- BCOR (BCL6 corepressor): microphthalmia, syndromic 2 (OMIM:300166)
- CCNQ (cyclin Q): syndactyly-telecanthus-anogenital and renal malformations syndrome (OMIM:300707, 2/6)
- UBR1 (ubiquitin protein ligase E3 component n-recognin 1): Johanson-Blizzard syndrome (OMIM:243800)
- MNX1 (motor neuron and pancreas homeobox 1): Currarino syndrome (ORPHA:1552, occasional); Currarino triad (OMIM:176450)
- GATA3 (GATA binding protein 3): Hypoparathyroidism-sensorineural deafness-renal disease syndrome (ORPHA:2237, occasional); hypoparathyroidism-deafness-renal disease syndrome (OMIM:146255, occasional)
- WT1 (WT1 transcription factor): Meacham Winn Culler Syndrome (OMIM:608978, 6/13); Denys-Drash syndrome (OMIM:194080, 1/1)
- INTU (inturned planar cell polarity protein): short-rib thoracic dysplasia 20 with polydactyly (OMIM:617925, 1/2)

Further genes annotated to more specific terms (3):
- MKKS (MKKS centrosomal shuttling protein)
- HOXA13 (homeobox A13)
- TP63 (tumor protein p63)

Phenotype: Septate vagina
The presence of a vaginal septum, thereby creating a vaginal duplication. The septum is longitudinal in the majority of cases.
Identifier: HP:0001153
Synonyms: Double vagina
Parent terms: is a Abnormal vagina morphology
Child terms with annotated genes: Transverse vaginal septum (2); Longitudinal vaginal septum (1)
